Phenotype: tracheal precursor cell
Species: Drosophila melanogaster
Database: FlyBase phenotype annotations (phenotypic class, or the anatomical structure affected)
Description: Somatic cell that gives rise to the larval trachea. At embryonic stage 10 the tracheal precursor cells form ectodermal placodes that invaginate to form the tracheal pits by early stage 11. After invagination, the cells in the pit become tracheal cells and begin to form branches, the epidermis fuses, closing the pit and leaving a spiracular branch joining the trachea to the epidermis.
Identifier: FBbt:00005041
Parent terms: is a developing embryonic structure; is a somatic precursor cell; part of larval tracheal system

Genes whose perturbation gives this phenotype (1):
- csw (corkscrew): csw<6> (germline clone) PMID:8948575; csw<5> (germline clone) PMID:8948575
